ZNF79 (zinc finger protein 79)
Homo sapiens, ChEA3, Enrichr query co-occurrence library

Content: the 300 genes that most often appear with the factor in gene lists submitted for enrichment analysis

Co-occurring genes (298):
CDKN1A, GDF15, EGR1, GADD45A, MDM2, BTG2, SESN2, ATF3, AEN, PPM1D, ZMAT3, BHLHE40, DDIT4, NCOA3, FASN, DRAM1, HHAT, PLK2, PGF, JUNB, XPC, SESN1, LRIG1, FDXR, TNFRSF10B,
SUSD6, HOOK2, TP53INP1, FOS, PHLDA3, SRCAP, PPP1R15A, TIGAR, PLK3, RRM2B, FOSL1, DUSP12, POLR1G, DHX8, PMAIP1, DDB2, CYFIP2, TP53I3, PXDN, BBC3, SERPINB8, SULF2, TRAF3, CFLAR, PRKCSH,
JUN, TRIAP1, MELTF, NINJ1, RPS27L, IER5, NEURL1, GADD45B, SERTAD1, FGFR1, PDPK1, DDIT3, POLQ, ACTA2, EPHA2, SEC14L2, ANKRA2, RGS16, MLF2, COLEC11, BAX, RHOB, FEM1C, FANCA, MKNK2,
AHNAK, APOBEC3C, MYC, CTDSP2, SERPINE1, PLXNB2, SLC30A1, RNF19B, DDR2, BCL2L1, SGK1, AURKB, ZNF337, H2BC5, PRDM1, CPEB4, RGS2, ISCU, H2AC6, LCOR, BIRC3, DUSP5, PKN1, LIF, TOB1,
NEDD4L, INKA2, SMIM29, KDM5B, NOTCH1, MXD1, CITED2, TRAF4, KDM4B, ABCA1, ID3, CMBL, TNFRSF10D, FHL2, SLC38A1, POPDC1, ATOSA, STAT3, RALGDS, TNFAIP3, OSER1, CHD6, NADSYN1, ITPKC, DUSP14,
IRF1, KDM6B, PRKAB1, ARRDC4, ID2, GATD3, ADM, EDN1, RETSAT, PLXNB1, BTG1, KLF6, ECE1, SDC4, CSF1, KLF4, SLC3A2, ITM2C, EFNA2, CD82, PLEKHF1, HMOX1, SLC7A5, GNPDA1, TRIO,
HBEGF, RELB, IFRD1, HSPA4L, TXNIP, CES1, DUSP6, MAFF, IER3, CREBRF, CCN1, BLOC1S2, ZFP36, YPEL2, KLHL24, ABCB1, ZNF557, NABP1, REXO2, NFKBIA, TRIB1, TNFRSF10A, MR1, ID1, LDLR,
VWCE, TNFSF9, H4C8, ISG20, INPP5D, RND3, RAP2B, DCP1B, SYTL2, FBXO22, CXCL8, PLPPR3, RIGI, SIPA1L3, ASTN2, ACER2, CXCL10, CSRNP1, FYN, ZFYVE1, ZNF473, ZBTB43, KCTD11, ZFP36L2, DLEC1,
IER2, ASCC3, ENC1, FBXO32, TGIF1, POLR1B, PIGU, CALCOCO1, PSTPIP2, TRIM22, CD55, NR4A2, PRNP, MXD4, TNFRSF12A, LACC1, EPRS1, FBXW7, PTPRU, DMTF1, ASNS, SLC1A5, PTGER4, SLC25A25, PDE4DIP,
VSIG2, CDK6, PIDD1, NFIX, SMAD7, ZNF219, RSRP1, CD44, WEE1, DPYSL2, H2BC12, CELSR1, CDIP1, PTGES, THBS1, CHAC1, ANXA4, ABHD2, EGR2, ABTB2, STOM, MCM2, PNRC1, FICD, DHX34,
MRPS12, ADGRG1, C1D, CDCA4, OPTN, NFE2L3, GABARAPL1, P4HTM, IKBIP, PPP1R10, CHAF1A, RBM14, EPS8L2, ZBTB7B, GSE1, NPPC, ICAM1, KITLG, CSTB, ITGA3, PHLDB2, ZNF324, COQ8A, CEBPB, CHEK2,
FOSL2, TTYH3, CCDC90B, UPP1, SQSTM1, GTPBP4, LRP10, TOB2, PARP14, BRD2, ZNF14, ZC3H12A, S100A2, ZNFX1, FOSB, SOX4, CSRNP2, TLE4, ZNF426, ZNF561, JUND, CBX4, CLP1
